partially lethal
Drosophila melanogaster, FlyBase phenotype annotations (phenotypic class, or the anatomical structure affected)

A phenotype of a population that is the death of some significant proportion of animals in that population prior to becoming a mature adult, where mature is defined as after adult stage A3 (FBdv:00006012).

Identifier: FBcv:0002015
Parent terms: is a increased mortality during development
Child terms with annotated genes: partially lethal - majority live (159); partially lethal - majority die (1014)
Aspect: phenotypic class
Further genes annotated only to more specific terms: 1031

Genes whose perturbation gives this phenotype (398):
- hry::kni: hry::kni<hb.PJ> PMID:9367988
- Ddx1: Ddx1<AX> (conditional) PMID:26433063
- Su(var)3-3: Su(var)3-3<21> (recessive); Su(var)3-3<22> (recessive); Su(var)3-3<16> (recessive); 22 more
- E(f): E(f)<1>
- sge: sge<1> (male)
- mir-276a: mir-276a<D8> (recessive) PMID:23536094
- pain (painless): pain<EP2462> PMID:12705873
- l(1)10Bh: l(1)10Bh<3ms>; l(1)10Bh<1>
- Rubicon: Rubicon<Δ196> (parental effect) PMID:38977659; Rubicon<Δ13> (parental effect) PMID:38977659
- ot: ot<1> (male)
- sht: sht<1>
- Bx: Bx<hdp-a-rwg> (male)
- RpS27A: RpS27A<mfs31>
- Dhc16F: Dhc16F<M146> (recessive); Dhc16F<M33> (recessive)
- stt: stt<2> (male); stt<1> (male)
- MAGE: MAGE<XL> (recessive, conditional) PMID:23555814
- Smurf: Smurf<11R> (rescuable maternal effect) PMID:11703946
- slif: slif<1> PMID:14505573
- fm: fm<1> (male)
- alo: alo<1> (female)
- grau: grau<RM61> (maternal effect) PMID:10683177; grau<QF31> (maternal effect) PMID:10683177
- Uro (Urate oxidase): Uro<f04888> (chemical conditional) PMID:25387828
- dpy: dpy<cm2>
- C1GalTA: C1GalTA<EY13370> PMID:18824562
- REPTOR: REPTOR<KO> (nutrition conditional) PMID:25920570
- rta: rta<1>
- nopo (no poles): nopo<5-SZ-3004> (maternal effect) PMID:24553286
- Sxl: Sxl<fc> (female, recessive) PMID:1743482; Sxl<fb> (female, recessive) PMID:1743482; Sxl<f7,M1> (female, recessive) PMID:1743482; 9 more
- Uhg1: Uhg1<1> PMID:25888729
- Pvf1: Pvf1<EP1624> PMID:15602694
- elB: elB<2>
- pat: pat<1> (male)
- tha: tha<1> (male)
- Wnt2: Wnt2<unspecified> PMID:11717401
- subdued: subdued<Δ5265> PMID:25505177
- CG42795: blobby<null> (recessive) PMID:39747038
- Akap200: Akap200<k07118a> PMID:12223401
- Bap170: Bap170<Δ65> PMID:18573871
- clm: clm<1> (female)
- obe: obe<1> (maternal effect) PMID:26644515
- swy (swarthy): swy<1>
- frtz (fritz): frtz<7> PMID:15654087
- drw: drw<1> (male)
- ftz-f1: ftz-f1<ex17> (recessive) PMID:11336699
- fry: fry<7> PMID:11526084
- Doa: Doa<2C>
- RhoGAP19D: RhoGAP19D<unspecified> PMID:33646271
- dft: dft<1> (male)
- ups: ups<1> (male)
- mir-9a: mir-9a<J22> (recessive) PMID:25535920
- fs(2)R: fs(2)R<1> (female)
- Art1: Art1<KG09631>
- spz (spatzle): spz<2> PMID:23892553
- rstl: rstl<1>
- dve: dve<E181> PMID:22427829
- Rab32: Rab32<ltd-1> PMID:33666175
- Pri: Pri<1> (recessive)
- msl-1: msl-1<P864L> (male, recessive) PMID:20537125; msl-1<S943F> (male, recessive) PMID:20537125
- Pal1: Pal1<2>
- esc: esc<T2A-H238Y> PMID:40539649; esc<N174S> PMID:40539649
- shb (shortened bristles): shb<1> (male)
- hfw: hfw<5>
- l(1)318: l(1)318<sv> (recessive)
- Dark: Dark<CD8> PMID:10559939; Dark<CD4> PMID:10559939
- Rab11: Rab11<93Bi> PMID:27053665
- hay: hay<nc2> (recessive) PMID:12221129
- Ostgamma: Ostγ<Δ239> (germline clone, maternal effect) PMID:29959918
- l(3)87Df: l(3)87Df<3> (recessive)
- op: op<1> (female)
- Dfd: Dfd<3> PMID:9155029; Dfd<13> PMID:9155029
- mle: mle<DQIH.Tag:HA> (male) PMID:9133666; mle<GET> (male) PMID:9184214; mle<nap-ts1> PMID:22513411
- thb: thb<1> (female)
- rst: rst<1>
- Chsy (Chondroitin sulfate synthase): Chsy<1> PMID:37694610
- SMC6: SMC6<Δ35> (maternal effect, temperature conditional) PMID:27288507
- twg (twisted genitals): twg<1> (male)
- Syx1A: Syx1A<177> PMID:8978057; Syx1A<204> PMID:8978057; Syx1A<287> PMID:8978057
- hry::Kr: hry::Kr<hb.PJ> PMID:9367988
- lin-28 (lin-28): lin-28<Δ1> PMID:26487778; lin-28<dF30> PMID:24963666
- reticulated: reticulated<1> (male)
- macrofine: macrofine<1> (female)
- Su(var)2-1: Su(var)2-1<01> (female) PMID:6813058
- S6k: S6k<07084> PMID:10497130
- mir-bft (bereft): mir-bft<6> (recessive) PMID:12019237; mir-bft<24> (recessive) PMID:12019237; mir-bft<227> (recessive) PMID:12019237; 1 more
- BaraB: BaraB<LC1> (recessive) PMID:35714143
- tar: tar<1>
- vg (vestigial): vg<nw>; vg<nw> PMID:8923297
- pi: pi<1>
- ort (ora transientless): ort<2> PMID:12196539; ort<3> PMID:12196539; ort<1> (conditional) PMID:12745634
- sts (streaked sterni): sts<1>
- rdt: rdt<1> (male)
- unp (unexpanded): unp<1> (female); unp<1> (male)
- Abd-B: Abd-B<iab7-SGA> (recessive); Abd-B<S5> (recessive) PMID:28305557
- Su(var)3-5: Su(var)3-5<1> (recessive)
- sla: sla<4> (female); sla<1> (female)
- polo: polo<1> PMID:9914376
- Ptp69D: Ptp69D<5> (recessive) PMID:12807778
- ifm(2)RU6: ifm(2)RU6<1> PMID:10471711
- Dld: Dld<Δ> (dominant) PMID:39838082
- BEAF-32: BEAF-32<AB-KO> (maternal effect, recessive) PMID:17435231; BEAF-32<AB-KO> PMID:17435231
- pt: pt<1> (male)
- smaller-eye (smaller eye): smaller-eye<1> (male)
- Uhg4: Uhg4<208-ΔG> PMID:36451091; Uhg4<208-ΔA> PMID:36451091; Uhg4<208-ΔF> PMID:36451091
- dsx: dsx<F.Hsp83> (male, heat sensitive) PMID:10430590
- WRNexo: WRNexo<Δ> PMID:24709634
- toc: toc<PR12> PMID:9362455; toc<PR24> PMID:9362455; toc<PR3> PMID:9362455; 1 more
- Galphaf: Gαf<c05874> PMID:24163435
- rets: rets<1>
- mis: mis<1> (female)
- glide: glide<1> (male)
- ats: ats<1> (recessive)
- opb: opb<1> (male)
- Tpi (Triose phosphate isomerase): Tpi<T74R.G75E> PMID:27031109; Tpi<T74R> PMID:27031109; Tpi<M80T> PMID:27031109; 1 more
- small-narrow: small-narrow<1>
- Gprk2: Gprk2<Δ15> (heat sensitive) PMID:20844016
- Fas2: Fas2<e76> PMID:1913818; Fas2<MB2225> PMID:11440718
- mfs(3)G: mfs(3)G<1>
- shv: shv<9803> PMID:27191715
- Trxr1 (Thioredoxin reductase 1): Trxr1<G0481> (recessive) PMID:11796729
- Col4a1: Col4a1<del.hs> PMID:8887326; Col4a1<del.hs> PMID:28306099
- vtw: vtw<1>
- Pcyt1 (Phosphocholine cytidylyltransferase 1): Pcyt1<16919> PMID:34506510
- wtw: wtw<clf> (male); wtw<1>
- mtb: mtb<1> (male)
- Glyp: Glyp<Ins31> PMID:10092506; Glyp<3-13> PMID:30918052
- Tet: Tet<MI04973-TG4.0> PMID:35396259
- mn: mn<1> (male)
- msl-2: msl-2<Hsp83.PK> (female) PMID:9755201; msl-2<Hsp83.PK> (female) PMID:9038337; msl-2<Hsp83.PK> PMID:11867536
- Trl: Trl<13C> (recessive) PMID:15020425
- cmb (combover): cmb<KO> (dominant, paternal effect) PMID:40396915
- Glys: Glys<8> PMID:30918052
- Bsg: Bsg<NP6293> (recessive) PMID:15028211
- l(1)218: l(1)218<sv> (recessive)
- rt: rt<W>; rt<1>
- br: br<6> (recessive) PMID:10545465; br<rbp-2> (recessive) PMID:10545465
- Nplp2 (Neuropeptide-like precursor 2): Nplp2<154> PMID:30995484; Nplp2<156> PMID:30995484; Nplp2<SK> PMID:30995484
- brk: brk<Δ3RCM> PMID:24086079
- Syt1: Syt1<AD4> PMID:28953919
- tamo: tamo<SM183> PMID:12653959
- rsi: rsi<1>
- Src64B: Src64B<KR.hs.2sev> (heat sensitive) PMID:8378088
- rv: rv<1> (female); rv<1> (male)
- eve::hry: eve::hry<hb.PJ> PMID:9367988; eve::hry<hb.PK> (female limited) PMID:11311161
- sqd: sqd<GS18188> PMID:31292260
- shl (shorter legs): shl<1> (male)
- bwl: bwl<1>
- Pu: Pu<rAA4> PMID:2127575; Pu<rAA4> PMID:3934035
- hop: hop<Tum> PMID:8608595; hop<25> (recessive) PMID:9784499
- C15: C15<cll-dl92> (recessive) PMID:15733670
- siw: siw<1> (male)
- mys: mys<ts1> (heat sensitive) PMID:27191715
- His4r: His4r<LL05512> PMID:25669886; His4r<Δ42> PMID:33649489
- ct: ct<71g> PMID:17248634; ct<K> (male) PMID:15060134; ct<JC20> PMID:17248929; 1 more
- mei-9: mei-9<a> PMID:6412136; mei-9<A1> PMID:6412136
- ben: ben<1> (recessive) PMID:8182464
- bsc: bsc<3> (male)
- ari-1: ari-1<T-GT15> (recessive) PMID:29689197
- raised-wing: raised-wing<1>
- Nab2: Nab2<ex3> PMID:32817074
- ey: ey<2> (recessive) PMID:11153010; ey<JD> (recessive) PMID:11153010; ey<J5.71> (recessive) PMID:11153010; 2 more
- Lk6: Lk6<1> (recessive) PMID:15649359
- Nipped-A: Nipped-A<22> (recessive) PMID:823073
- r: r<35a>
- dwu: dwu<1>
- wbl: wbl<E4> (recessive) PMID:9420336; wbl<M46> (recessive) PMID:9420336
- sbr: sbr<10> (recessive, heat sensitive) PMID:12722633; sbr<2> (male)
- ano (anomogenitals): ano<1> (male)
- Vps13: Vps13<c03628> (recessive, heat sensitive) PMID:28107480
- Delta: Delta<sup4> PMID:28305666
- Osi7: Osi7<DSRed-KO> (recessive) PMID:31006566
- gr: gr<1>
- ovi: ovi<1> (male)
- Gcna: Gcna<KO> (maternal effect) PMID:31839537
- P5CS: P5cs<67> PMID:32770108; P5cs<MI13272-TG4.0> PMID:38416643
- brw: brw<1> (male)
- mir-8: mir-8<jk22> (temperature conditional) PMID:22174085
- svs (shortened veins): svs<1> (male)
- plw: plw<1>
- TBPH: TBPH<Δ23> PMID:37000196; TBPH<Q367X> (recessive) PMID:19781077
- NAT1: NAT1<01424> PMID:17716306
- fs(3)G2: fs(3)G2<1>
- fu: fu<48> PMID:28305630; fu<1> PMID:28305630; fu<46> PMID:28305630; 7 more
- eya: eya<E12> (recessive) PMID:9622628; eya<E6> (recessive) PMID:9622628; eya<E11> (recessive) PMID:9622628; 12 more
- mir-11: mir-11<KO.w-> (recessive) PMID:25535920
- lf (little fly): lf<6>
- spin (spinster): spin<EP822> PMID:11340170; spin<1> (male) PMID:11340170; spin<1> (female) PMID:11340170
- Mudd: Mudd<1> (male)
- fw (furrowed): fw<U2> PMID:9006078; fw<67> (male); fw<67> (female); 4 more
- tou: tou<1> PMID:11732091; tou<EP2532> PMID:11732091; tou<EP2530> PMID:11732091
- mir-276b: mir-276b<KO> (recessive) PMID:25535920
- thl: thl<1> (male)
- wk: wk<1>
- cic: cic<9> PMID:35881788; cic<8> PMID:35881788; cic<4> PMID:28278156; 1 more
- syndrome: syndrome<1>
- cpw: cpw<1> (male)
- aw-b: aw-b<1>
- pygo: pygo<F773W> (parental effect) PMID:38892188
- mk (murky): mk<1> (male)
- Aatf: Aatf<EY13022> PMID:23450845
- BckdhB: Bckdhb<Δ> PMID:39838082
- twt: twt<1> (male)
- Sry-delta: Sry-δ<SF2> PMID:1516821; Sry-δ<SF1> PMID:1516821
- Ist1: Ist1<51> PMID:31412999
- ncd: ncd<2> (semidominant) PMID:9182665
- ob: ob<1> (recessive)
- CycE: CycE<hs.PR> (heat sensitive) PMID:10207153
- CG12279: Tst1<1> PMID:40563325
- zfh2: zfh2<2-M390.R> PMID:12591247; zfh2<1-M707.R> PMID:12591247; zfh2<MS209> PMID:12591247
- fbl: fbl<1> (recessive) PMID:21998097
- Sb: Sb<Ebr228> PMID:14668390
- tw: tw<11>; tw<5>; tw<4>; 8 more
- U2af38: U2af38<06751> (recessive) PMID:8816800
- Ubx: Ubx<61d>
- aralar1: Aralar<MI07552-TG4.0> PMID:38416643
- Cat: Cat<n1> (chemical conditional) PMID:25387828; Cat<e01301> (chemical conditional) PMID:25387828
- mir-318: mir-318<KO> (recessive) PMID:25535920
- ifm(2)RU3: ifm(2)RU3<1> PMID:10471711
- Gli: Gli<dv5> (recessive) PMID:15501220
- shf: shf<3>
- lfl: lfl<1>
- RpL12: RpL12<K3A> (male) PMID:35981051
- pte: pte<1>
- sc: sc<260-26> (male) PMID:17247082; sc<260-26> (male); sc<260-15> PMID:17247082; 4 more
- sesB: sesB<9Ed-4> (male) PMID:10511565; sesB<9Ed-2> (female) PMID:10511565; sesB<1> (female) PMID:10511565
- Septin2: Septin2<2> (maternal effect) PMID:24433211; Septin2<1> (maternal effect) PMID:24433211; Septin2<2> (paternal effect) PMID:24433211; 1 more
- ss: ss<a53e>
- trr: trr<C2398A> PMID:30037897
- wg: wg<KO.NRT-wg> (conditional) PMID:24390349; wg<KO.FRT.NRT-wg.FRT.QF> (conditional) PMID:24390349
- Mer: Mer<3> (male, recessive) PMID:11404331
- sbb (scribbler): sbb<plt> PMID:27958269
- robo1: robo1<Δ3> PMID:27265393
- H: H<mutNLS3NES> PMID:31326540; H<mutNLS1NLS2> PMID:31326540; H<mutNES> PMID:31326540; 3 more
- miniature-blistered: miniature-blistered<1>
- bru1: bru1<3glu> (maternal effect) PMID:25723530
- mwr: mwr<4> PMID:8978058; mwr<3> PMID:8978058; mwr<a> PMID:8978058; 2 more
- CG1544: Oadh<CR00428-TG4.1> PMID:38416643
- rea: rea<1>
- ww: ww<1> (female)
- kno: kno<1> (male)
- ha: ha<1> (female)
- tht: tht<1> (male)
- pig: pgmy<1>
- rg: rg<2>; rg<5>; rg<P>; 1 more
- mus201 (mutagen-sensitive 201): mus201<D1> PMID:6412136
- Arfip: Arfip<71> PMID:23596322; Arfip<12> PMID:23596322
- saw: saw<2>
- amb: amb<1> (male)
- lz: lz<33e>
- mir-14 (mir-14 stem loop): mir-14<Δ1> PMID:17761811
- mgt: mgt<1> (female); mgt<1> (male)
- dally: dally<06464> PMID:11801730; dally<gem> PMID:38072044; dally<ΔP-305> PMID:11801730
- PDZ-GEF (PDZ domain-containing guanine nucleotide exchange factor): PDZ-GEF<EP388> PMID:16573734; PDZ-GEF<k13720> PMID:16573734; PDZ-GEF<3> PMID:16573734
- Ras85D: Ras85D<Sutor-341> PMID:8978043; Ras85D<Sutor-404> PMID:8978043; Ras85D<ix13b> PMID:8978043
- Raf: Raf<12> PMID:9155022; Raf<1> (recessive) PMID:28306024
- im: im<1> (male)
- Pits: Pits<64> PMID:27622813
- bla: bla<1> (male)
- rsc: rsc<1> (male)
- mwi: mwi<1> (female)
- Gpdh1: Gpdh1<A10> (maternal effect) PMID:35536221
- smt: smt<1>
- sgl: sgl<08310> (recessive, rescuable maternal effect) PMID:9342049
- lacquered: lacquered<13>
- Egfr: Egfr<E3> PMID:10882065
- stp: stp<1> (male)
- Indy: Indy<P115> PMID:11852792; Indy<P115>
- e(y)3: e(y)3<2> (recessive) PMID:2558282; e(y)3<1> (recessive) PMID:2558282; e(y)3<3> (recessive) PMID:2558282; 1 more
- form3: form3<1> PMID:35563844; form3<MI08774-GFSTF.2> PMID:40084430
- Lam: Lam<P> (recessive) PMID:9166402
- dwg: dwg<2> (male)
- ppk30: ppk30<MI10852> PMID:30675754
- ry: ry<506> (chemical conditional) PMID:25387828
- fl(2)d: fl(2)d<1> (male, heat sensitive) PMID:28306022; fl(2)d<1> (male, recessive) PMID:1695150
- SAK: SAK<c06612>
- splw: splw<1> (male)
- cv-c: cv-c<c>
- GluRIID: GluRIID<P1> (recessive) PMID:15788777
- Mon1: Mon1<CS084> (recessive) PMID:23418349; Mon1<mut4> (recessive) PMID:23418349
- CdGAPr: CdGAPr<CRISPR> PMID:33646271
- costakink: costakink<1> (female)
- Men: Men<Ex15-> PMID:16143603; Men<Ex9-> PMID:16143603
- nullo: nullo<L-11-27> (recessive, heat sensitive) PMID:11809829
- Atg9: Atg9<B5> PMID:31740789
- split-thorax: split-thorax<1> (male); split-thorax<1> (female)
- tu(2)W: tu(2)W<1>
- ap: ap<56f> PMID:12864915; ap<4> PMID:12530223; ap<56f> (female, heat sensitive) PMID:12864915
- exi: exi<1> (male)
- bs: bs<PP>
- chico: chico<unspecified> PMID:16481470
- whd: whd<1> (chemical conditional) PMID:25387828; whd<165> (chemical conditional) PMID:25387828; whd<KG01596> (chemical conditional) PMID:25387828
- ber: ber<1> (male)
- su(sable): su(sable)<12>; su(sable)<24>; su(sable)<16>; 2 more
- RpL36: RpL36<y74k24.1> PMID:8849891; RpL36<B46> PMID:8849891
- betaTub97EF: βTub97EF<MI06334> (heat sensitive) PMID:29084803; βTub97EF<MI06334> (cold sensitive) PMID:29084803
- cpx: cpx<572> PMID:23159779
- N: N<opa23> PMID:26362765; N<41f26>
- lgh: lgh<1> (male)
- obl: obl<1> (female)
- ndl: ndl<LP-2> (maternal effect, recessive) PMID:10628985
- Wed: Wed<1> (female)
- Arp53D: Arp53D<KO> (maternal effect, heat sensitive) PMID:34282725
- lt: lt<20> (recessive) PMID:2166700
- Mco4: Mco4<KO> (nutrition conditional) PMID:40592826
- shm: shm<1> (male)
- rdm: rdm<1> (male)
- nob: nob<KS49> (female, recessive) PMID:1460532
- vnd: vnd<4> (recessive) PMID:6411520
- l(2)40Fc: l(2)40Fc<1> (recessive) PMID:2111264
- dss (disturbed segmentation): dss<1> (male)
- CG44249: miso<Δ> PMID:38837887
- fla: fla<1> (female)
- ewg: ewg<hs.PD> PMID:10330140
- Rif1: Rif1<KO> PMID:29746464
- Sod1: Sod1<n1> (recessive, heat sensitive)
- prod (proliferation disrupter): prod<K> PMID:9009204
- EcR: EcR<A.hs> (heat sensitive) PMID:12963111
- His3: His3<HisTA.H3K27A> PMID:25669886
- upd1: upd1<sisC-5> PMID:10879541
- vs: vs<P4>; vs<46k> (male); vs<46k> (female)
- Dsp1 (Dorsal switch protein 1): Dsp1<1> PMID:11139505; Dsp1<1> (recessive) PMID:9883584
- Csp (Cysteine string protein): Csp<R1> (temperature conditional) PMID:15745946; Csp<X1> (heat sensitive) PMID:9799436; Csp<X2> (heat sensitive) PMID:9799436
- Chc: Chc<4> (heat sensitive)
- Mpe: Mpe<1>
- stu: stu<1> (male)
- Dp1: Dp1<SH2987> (recessive) PMID:15380062
- E2f2 (E2F transcription factor 2): E2f2<76Q1> PMID:11511545
- nAChRbeta1: nAChRβ1<Δex5> PMID:33548485; nAChRβ1<R81T> (semidominant) PMID:32510730
- tny: tny<1>
- l(3)A143.1F3: l(3)A143.1F3<A143.1F3> (recessive) PMID:12403718
- MRG15: MRG15<Δ> PMID:29540501
- Rcd4: Rcd4<2> (recessive) PMID:32543652
- rfr: rfr<1> (female)
- rk: rk<4> (male); rk<cyl>
- spi (spitz): spi<SCP2> PMID:7833285; spi<SCP1> PMID:7833285
- Myc: Myc<P1> PMID:10499795
- Ype: Ype<Chi-A> (male) PMID:35266526
- sby: sby<1>
- Hem: Hem<Δ2-6> PMID:10766742
- JIL-1: JIL-1<EP3657> (recessive) PMID:14668387
- Mhc: Mhc<ifm(2)RU2-5> PMID:10471711; Mhc<ifm(2)RU2-6> PMID:10471711; Mhc<ifm(2)RU2-9> PMID:10471711; 3 more
- Rab35: Rab35<CRISPR> PMID:35019140; Rab35<CRISPR> PMID:33666175
- ar: ar<69g>
- PolG1: PolG1<10> PMID:10581287
- Mef2: Mef2<424> PMID:10518546; Mef2<65> PMID:10518546
- dfi: dfi<1> (male)
- ws: ws<1>
- p38a (p38a MAP kinase): p38a<hs.PH> PMID:15514678
- dfw: dfw<1> (female)
- Dr: Dr<ME11> PMID:8078468; Dr<ME10> PMID:8078468; Dr<RXT2> PMID:8078468; 5 more
- Wnt4: Wnt4<K2> PMID:15986451
- ana1: ana1<Δ1-762> PMID:39904373
- vst: vst<1>
- mip120: mip120<67> PMID:17403774
- Fmr1: Fmr1<3> PMID:22993428
- Su(z)7: Su(z)7<1> PMID:4217331
- pHCl-2 (pH-sensitive chloride channel 2): pHCl-2<pTV-Cherry> (recessive) PMID:32269334
- EP1322: EP1322<EP1322> (chemical conditional) PMID:25387828
- mRNA-cap: pir<5G10> PMID:9405700
- Creld: Creld<Δ51> (nutrition conditional) PMID:35867795
- unc-4: unc-4<DBD> PMID:32216875; unc-4<GAL4> PMID:32216875; unc-4<AD> PMID:32216875
- Pxd: Pxd<EY15388> (chemical conditional) PMID:25387828
- nonA: nonA<E442A.F423A> PMID:8778301; nonA<R548C> PMID:8778301; nonA<Y305A.N308A> PMID:8778301; 2 more
- Mod(var)1181: Mod(var)1181<1181> PMID:11901117
- Mod(var)1205: Mod(var)1205<1205> PMID:11901117
- Wnt5: Wnt5<400> (recessive) PMID:15282154
- vao: vao<1> (male)
- SCAP: SCAP<4> PMID:20176975
- tara: tara<R51> PMID:11861561
- fru: fru<ΔC> (male) PMID:24440396
- sev: sev<S11.Tag:MYC> PMID:8918892
- pop: pop<1> (male)
- pra: pra<1>
- ton: ton<1> (male)
- dwf: dwf<1>
- Rpp30: Rpp30<18.2> PMID:23450845
- dap: dap<1> PMID:8980229
- l(2)DTS486: l(2)DTS486<1> (dominant, heat sensitive)
- 14-3-3epsilon (14-3-3epsilon): 14-3-3ε<S-696> PMID:8722784; 14-3-3ε<S-1259> PMID:8722784; 14-3-3ε<S-696> (recessive) PMID:9159394
- Hmgcl: Hmgcl<TKO.GS00616> (nutrition conditional) PMID:38416643
- SMC5: SMC5<P7E8> (maternal effect) PMID:27288507
- sld: sld<pta> (male); sld<1> (male); sld<1> (female)
- aop: aop<A141> PMID:1505027; aop<yan-1> PMID:1505027
- rod: rod<X-3>; rod<X-4>
- Sce: Sce<I48A.gen> (recessive) PMID:26178786
- pun: pun<1>
- trbl: trbl<EP1119> (recessive) PMID:10850493
- mdg: mdg<1> (male)
- WASp: WASp<1> PMID:26675239
- crm: crm<2> (male); crm<2> (female); crm<swa> (male)
- tyl: tyl<1>
- ddl: ddl<1> (male)
- CG10984 (uncharacterized protein): Ankrd11<Δ> PMID:38837887
- thvd: thvd<1> (male)
- shp: shp<1> (male)
- l(3)92Eb: l(3)92Eb<HSH11> (recessive) PMID:8754822
- HnRNP-K: HnRNP-K<v4> (recessive) PMID:10523673; HnRNP-K<v10> (recessive) PMID:10523673
- rdb (reddish brown): rdb<1> (male)
- sisA: sisA<+t12> (male) PMID:10879541
